Organism: Homo sapiens
Source: miEAA, miRTarBase mature

microRNAs (2):
- hsa-miR-7-5p
- hsa-miR-9-5p

microRNA set: TCL1B
